Organism: Danio rerio
Source: Alliance of Genome Resources curated wild-type expression
Aspect: zebrafish anatomy

Genes expressed here (13):
- apobec2a (apolipoprotein B mRNA editing enzyme catalytic subunit 2a): (Hatching:Long-pec, RNA in situ) PMID:20440001
- artnb (artemin b): (Hatching:Long-pec, RNA in situ) PMID:21490065
- cdkn1ca (cyclin dependent kinase inhibitor 1Ca): (Hatching:Long-pec, RNA in situ) PMID:21147088
- gfra3 (GDNF family receptor alpha 3): (Hatching:Long-pec, RNA in situ) PMID:21490065
- lbx2 (ladybird homeobox 2): (Hatching:Long-pec, RNA in situ) PMID:19216761
- met (MET proto-oncogene, receptor tyrosine kinase): (Pharyngula:Prim-25, RNA in situ) PMID:17007832
- myf5 (myogenic factor 5): (Pharyngula:High-pec, RNA in situ) PMID:17007832; (Hatching:Long-pec, RNA in situ) PMID:17007832; 2 more
- mylpfa: (Hatching:Long-pec, RNA in situ) PMID:21147088
- myod1 (myogenic differentiation 1): (Hatching:Long-pec, RNA in situ) PMID:21490065; (Hatching:Long-pec, RNA in situ) PMID:19216761; 1 more
- myog (myogenin): (Hatching:Long-pec, RNA in situ) PMID:17007832
- ret (ret proto-oncogene receptor tyrosine kinase): (Hatching:Long-pec, RNA in situ) PMID:21490065; (Pharyngula:Prim-15, RNA in situ) PMID:21490065
- sgcd (sarcoglycan, delta (dystrophin-associated glycoprotein)): (Hatching:Long-pec, RNA in situ) PMID:16650823; (Larval:Protruding-mouth, RNA in situ) PMID:16650823; 1 more
- unc45b (unc-45 myosin chaperone B): (Larval:Protruding-mouth, RNA in situ) PMID:17586488

Further genes annotated to more specific terms (23):
myl2a, actn3a, homer1b, col1a1a, col22a1, tnni4b.2, msc, mdga2a, actn1, smyhc2, scxa, smyhc1, six1b, ttn.2, hspb1, myha, actn3b, tnnc1b, hspb8, tnni1b, tnni2a.4, thbs4b, myhz2

Structure: hyoid muscle
Muscles that insert into skeletal elements of pharyngeal arch 2 (hyoid arch).  Dorsal hyoid muscles are innervated by small, posterior branches of the facial nerve VII. Ventral hyoid muscles are innervated by the hyoides ramus of VII.
Identifier: ZFA:0000521
Synonyms: hyoid muscles
Parent terms: is a head muscle; part of pharyngeal musculature; part of pharyngeal arch 2
Child terms with annotated genes: abductor hyohyoid (3); adductor operculi (13); inferior hyohyoid (5); levator operculi (4); protractor hyoidei (2); adductor hyohyoid (9); interhyoideus (14); hyohyoideus (23); adductor hyomandibulae (1)
